Phenotype: abdominal tergite 1
Species: Drosophila melanogaster
Database: FlyBase phenotype annotations (phenotypic class, or the anatomical structure affected)
Description: Tergite of abdominal segment 1. Partially fused to tergite 2.
Identifier: FBbt:00004790
Parent terms: is a abdominal tergite; part of integument of adult abdominal segment 1

Genes whose perturbation gives this phenotype (9):
- abd-A (abdominal A): abd-A<Uab-HH1> PMID:12397101; abd-A<Uab-R1> PMID:12397101
- ftz (fushi tarazu): ftz<Rpl> PMID:2876778
- Prosbeta6 (Proteasome beta6 subunit): Prosβ6<1.tSa> PMID:8415617
- Ubx (Ultrabithorax): Ubx<Uab-1> PMID:3938360; Ubx<bxd-100>; Ubx<bxd-114> PMID:3938360; 42 more
- Pcl (Polycomblike): Pcl<1> PMID:6813190; Pcl<3> PMID:6813190
- egh (egghead): egh<5> PMID:4631596; egh<1> PMID:4631596
- trx (trithorax): trx<3> PMID:10224264; trx<Z16> PMID:10224264; trx<E3> PMID:10224264
- exd (extradenticle): exd<1> PMID:7635057
- sub (subito): sub<Dub> (heat sensitive) PMID:8005447
